# fucose metabolic process

Organism: Dictyostelium discoideum
Source: Gene Ontology annotations
Aspect: biological process
Evidence codes: IBA biological aspect of ancestor; IDA direct assay; IEA electronic annotation

The chemical reactions and pathways involving fucose, or 6-deoxygalactose, which has two enantiomers, D-fucose and L-fucose.

Genes annotated directly (2):
- alfA (hypothetical protein): involved in, IDA (part of chemotaxis to cAMP) PMID:1310316; IEA; IBA
- DDB_G0276661 (hypothetical protein): involved in, IEA; IBA

Identifier: GO:0006004
Synonyms: fucose metabolism
Parent terms: is a hexose metabolic process
